THAP11 (Homo sapiens): relations recorded in curated interaction databases

THAP11 interacts with ABRAXAS2 (IntAct/BioGRID) [PMID 26186194, 28514442, 33961781]; ACTA2 (BioGRID) [PMID 26186194]; ANOS1 (BioGRID) [PMID 33961781]; BBLN (IntAct/DIP/BioGRID) [PMID 18330356, 32296183]; BMAL1 (IntAct/BioGRID) [PMID 27173435]; C9orf78 (BioGRID) [PMID 35241646]; CAMK2A (BioGRID) [PMID 33961781]; CAMKK2 (BioGRID) [PMID 33961781]; CASP3 (BioGRID/HPRD) [PMID 18585351]; CAVIN1 (IntAct/BioGRID) [PMID 27173435]; CCDC93 (IntAct/BioGRID) [PMID 27173435]; CCHCR1 (IntAct/BioGRID) [PMID 27173435]; CCT8L2 (BioGRID) [PMID 33961781]; CDK2 (IntAct/BioGRID) [PMID 26496610]; CFTR (IntAct) [PMID 35156780]; CLOCK (IntAct/BioGRID) [PMID 27173435]; CTBP1 (IntAct/BioGRID) [PMID 21988832, 31041561, 33961781, 36688959]; CTBP2 (BioGRID) [PMID 33961781]; DDRGK1 (BioGRID) [PMID 32807901]; DLL1 (BioGRID) [PMID 33961781]; DZIP3 (IntAct/BioGRID) [PMID 27173435]; ECT2 (BioGRID) [PMID 22990118]; EXOC1 (IntAct/BioGRID) [PMID 28514442, 33961781]; EXTL3 (BioGRID) [PMID 33961781]; FBXW7 (BioGRID) [PMID 33658012].
THAP11 interacts with FIGNL1 (IntAct/BioGRID) [PMID 26496610]; FTL (BioGRID) [PMID 33961781]; GIT2 (IntAct/BioGRID) [PMID 27173435]; GOLGA5 (IntAct/BioGRID) [PMID 27173435]; GRIPAP1 (IntAct/BioGRID) [PMID 27173435]; HASPIN (IntAct/BioGRID) [PMID 26496610]; HAUS6 (IntAct/BioGRID) [PMID 27173435]; HCFC1 (IntAct/BioGRID/HPRD) [PMID 18585351, 22371484, 26186194, 28514442, 33961781]; HDAC1 (BioGRID) [PMID 18585351]; HDAC3 (IntAct/HPRD) [PMID 18585351]; HDLBP (BioGRID) [PMID 36244648]; HEMGN (BioGRID) [PMID 24740910]; HMG20A (IntAct/BioGRID) [PMID 27173435]; HNRNPCL2 (BioGRID) [PMID 33961781]; HNRNPU (IntAct/BioGRID) [PMID 26496610]; IKZF5 (IntAct/BioGRID) [PMID 28514442, 33961781]; IL20RA (IntAct/BioGRID) [PMID 28514442, 33961781]; ILF3 (BioGRID) [PMID 33961781]; INSYN1 (BioGRID) [PMID 33961781]; KCNE3 (BioGRID) [PMID 33961781]; KNSTRN (BioGRID) [PMID 33961781]; KRT37 (BioGRID) [PMID 33961781]; KRT38 (BioGRID) [PMID 33961781]; KRT40 (BioGRID) [PMID 33961781]; L3MBTL2 (BioGRID) [PMID 32296183].
THAP11 interacts with LHFPL2 (BioGRID) [PMID 33961781]; LRRC45 (IntAct/DIP/BioGRID) [PMID 18330356]; MAX (IntAct/BioGRID) [PMID 27173435]; MCPH1 (BioGRID) [PMID 29150431]; NCKAP5L (IntAct/BioGRID) [PMID 27173435]; NOL4 (BioGRID) [PMID 33961781]; NR2C2 (BioGRID) [PMID 30463901]; NUTF2 (BioGRID) [PMID 32296183]; OGT (IntAct/BioGRID) [PMID 26186194, 28514442, 32994395, 33961781]; OIP5 (IntAct/BioGRID) [PMID 27173435]; PCBP1 (IntAct) [PMID 22673507]; PFDN6 (IntAct/DIP/BioGRID) [PMID 18330356]; PHF21A (IntAct/BioGRID) [PMID 27173435]; PHF8 (IntAct/BioGRID) [PMID 26496610]; PHLDB3 (IntAct/BioGRID) [PMID 27173435]; PIPSL (BioGRID) [PMID 33961781]; PKN3 (IntAct/BioGRID) [PMID 27173435]; PRDM5 (IntAct/BioGRID) [PMID 28514442, 33961781]; PRNP (BioGRID) [PMID 36543142]; PSMC5 (IntAct/DIP/BioGRID) [PMID 18330356, 28514442, 33961781]; PSMD9 (IntAct/BioGRID) [PMID 27173435]; PSME3 (IntAct/BioGRID) [PMID 26186194, 28514442, 33961781]; RABGAP1L (IntAct/BioGRID) [PMID 27173435]; RABGEF1 (IntAct/BioGRID) [PMID 27173435]; RAF1 (BioGRID) [PMID 36244648].
THAP11 interacts with RCOR1 (IntAct/BioGRID) [PMID 27173435]; RNH1 (BioGRID) [PMID 33961781]; RPRD1A (IntAct/BioGRID) [PMID 27173435]; RPS16 (BioGRID) [PMID 33961781]; RRP8 (IntAct/BioGRID) [PMID 28514442]; RTEL1 (BioGRID) [PMID 26496610]; S100A2 (BioGRID) [PMID 33961781]; SIN3A (IntAct/BioGRID/HPRD) [PMID 18585351]; SKA1 (IntAct/BioGRID) [PMID 26496610]; SLC31A1 (BioGRID) [PMID 33961781]; SLX1A (IntAct/BioGRID) [PMID 21988832]; SLX1B (IntAct/BioGRID) [PMID 21988832]; SPINT2 (IntAct/BioGRID) [PMID 26186194, 28514442]; SRSF11 (IntAct/BioGRID) [PMID 21988832]; SYNC (IntAct/BioGRID) [PMID 28514442, 33961781]; TFPT (IntAct/BioGRID) [PMID 27173435]; TGM1 (BioGRID) [PMID 33961781]; THAP3 (BioGRID) [PMID 33961781]; THAP7 (IntAct/HPRD) [PMID 18585351]; TIPARP (BioGRID) [PMID 35439318]; TMEM52B (IntAct/BioGRID) [PMID 26186194, 28514442, 33961781]; TMEM74 (BioGRID) [PMID 33961781]; TOP3B (BioGRID) [PMID 35748872]; TPX2 (IntAct/BioGRID) [PMID 21988832]; TRIM52 (BioGRID) [PMID 33961781].
THAP11 interacts with TSPAN5 (IntAct/BioGRID) [PMID 26186194, 28514442, 33961781]; TUFT1 (IntAct/BioGRID) [PMID 27173435]; UMODL1 (BioGRID) [PMID 33961781]; URM1 (BioGRID) [PMID 33961781]; VPS50 (IntAct/BioGRID) [PMID 27173435]; VPS52 (IntAct/BioGRID) [PMID 25416956, 32296183]; VPS53 (IntAct/BioGRID) [PMID 27173435]; WTAP (IntAct/BioGRID) [PMID 29507755]; YEATS4 (IntAct/BioGRID) [PMID 27173435]; YWHAE (IntAct/BioGRID) [PMID 31980649]; YY1 (IntAct/BioGRID) [PMID 35140242]; ZKSCAN8 (BioGRID) [PMID 33961781]; ZNF653 (BioGRID) [PMID 33961781]; ZRANB1 (BioGRID) [PMID 35944360]; ZSCAN31 (IntAct/BioGRID) [PMID 28514442].
THAP11 is in a complex with HCFC1 (CORUM) [PMID 22371484, 26416877]; ZNF143 (CORUM) [PMID 26416877].